CDC7-DBF4
Homo sapiens, PTMsigDB

Category: kinase substrate sites from in vitro kinase-to-phosphosite screens

Substrates and sites (17):
- TTC1 (tetratricopeptide repeat domain 1): S89; S90
- C1QBP (complement C1q binding protein): S213
- SAP30BP (SAP30 binding protein): S43
- RDX (radixin): S533
- SURF2 (surfeit 2): T190
- NME1 (NME/NM23 nucleoside diphosphate kinase 1): S120
- PRRC2B (proline rich coiled-coil 2B): S1136; S1139
- SON (SON DNA and RNA binding protein): S154
- YBX3 (Y-box binding protein 3): S204
- WASHC2C (WASH complex subunit 2C): S976
- SERBP1 (SERPINE1 mRNA binding protein 1): S391; S243
- NUCKS1 (nuclear casein kinase and cyclin dependent kinase substrate 1): S113
- CDC7 (cell division cycle 7): S277; S296; S297
- NAP1L1 (nucleosome assembly protein 1 like 1): S10
- NAP1L4 (nucleosome assembly protein 1 like 4): S12
- P4HB (prolyl 4-hydroxylase subunit beta): S88
- DBF4 (DBF4-CDC7 kinase regulatory subunit): S413; S420; S312; S357; S359; T553
